Organism: Mus musculus
Source: miEAA, GO Annotations indirect mature

microRNAs (5):
mmu-miR-329-3p mmu-miR-3097-3p mmu-miR-362-3p mmu-miR-717 mmu-miR-126a-5p

microRNA set: phosphorylase kinase activity (GO:0004689)
